Set: decayaccelerating
Species: Homo sapiens
Database: Harmonizome dataset GeneRIF Biological Term Annotations
Set type: biological term
Association: gene-biological term associations from literature-supported statements describing functions of genes
Measurement: association by literature curation

Genes (10):
ICAM1, CXADR, CRP, ERBB2, CD55, CD46, ARF6, CD59, CFH, EGFR
